Organism: Homo sapiens
Source: Enrichr library Rummagene signatures
Set type: gene sets mined from supplementary tables of open-access papers
Resource: https://rummagene.com/

Labelled down (435):
ACTB, ACTL6A, ADAM12, ADNP, ADORA2A, ADRA1A, ADRA1D, AGAP2, AHR, AMH, ANXA2, ANXA2P2, APBB2, APBB3, APH1B, APP, AREG, ARHGAP1, ARHGEF7, ATF3, ATM, BACH2, BAX, BCL6, BCLAF1,
BDKRB2, BHLHE40, BIRC6, BIRC8, BNIP3L, BRAT1, BRCA1, BRD4, BTK, BUB1B, BUB3, CALCR, CASP8, CASR, CAST, CAT, CBR1, CBX7, CCN1, CCNB1, CCND1, CCNE1, CCNG1, CCNL2, CD2,
CD28, CD40, CD40LG, CDC20, CDC23, CDC25B, CDC27, CDC7, CDK1, CDK3, CDK4, CDK6, CDKN1A, CDKN1B, CDKN2A, CDKN2AIP, CEBPB, CEBPD, CEL, CELF1, CKAP2L, CKS1B, CLCA2, CNOT6, CNOT6L,
CNOT7, CNOT8, CNR1, COPS3, COPS5, COPS6, COPS7A, COPS7B, CPAP, CPEB1, CSF2, CSF3, CSNK2A1, CSNK2A3, CTSG, CYP24A1, CYTH1, CYTH3, DACH2, DAPK2, DCAF1, DDIAS, DDX20, DDX41, DECR1,
DGKD, DICER1, DLK1, DLX4, DMP1, DNMT3A, DTNA, DUOX2, DUSP11, DUSP16, DVL1, DVL1P1, DYRK1A, E2F1, E2F2, E2F3, E2F4, EBF1, EDN2, EEF1D, EFNA3, EFNA4, EFNA5, EGR2, EIF4EBP1,
EIF6, ELAVL1, EP400, ERC1, ERMN, ESR2, EVL, FAM168A, FCGR2A, FOLR1, FOXC2, FOXM1, FOXO1, FOXO3, FOXO4, FYN, FZD4, FZR1, GFRA1, GNA15, GNL3, GON4L, GPBP1, GRP, GSTK1,
GTSE1, HAVCR1, HDAC1, HDAC2, HDAC3, HDAC4, HGF, HMGN5, HNRNPL, HNRNPLL, HOXA9, HR, HSPA9, HSPB1, ID3, IFNA1, IFNA10, IFNA13, IFNA14, IFNA16, IFNA17, IFNA2, IFNA21, IFNA4, IFNA5,
IFNA6, IFNA7, IFNA8, IFNG, IFNGR1, IFNGR2, IGF2, IGFBP7, IKBKB, IKZF3, IL10, IL15, IL15RA, IL18, IL1RN, IL2, IL21, IL2RG, IL31, IL4, IL6, INHA, IPCEF1, IRF1, IRF2,
IRF4, IRF9, ITGB2, ITK, KAT2A, KDM4C, KDM5B, KDR, KLF10, LBH, LCK, LDB1, LDLR, LETMD1, LIN9, LMO2, LUC7L3, MAGEA10, MAGEA11, MAGEA3, MAGEA4, MAGEA6, MAGEA8, MAGEA9, MAGEA9B,
MAP1S, MAP3K1, MAP3K8, MAPT, MAX, MCRS1, MDC1, MED1, MELK, MFAP5, MGMT, MINDY3, MITF, MMP14, MRTFA, MRTFB, MSRA, MVK, MXD1, MYBL2, MYOD1, NCOR1, NFATC2, NFIC, NFYA,
NFYB, NINJ1, NKAP, NKX2-3, NLRP3, NME1, NPPA, NR1H3, NR4A3, NRAS, NSA2, NUMB, NUPR1, PAG1, PAIP2, PARN, PARP1, PARP2, PARP9, PCBP4, PCLAF, PDK1, PIAS4, PIK3R1, PIM1,
PIM2, PIM3, PLA2G2F, PLCD4, PLD1, PNPT1, POLA2, POLR3G, POU1F1, PPP2CA, PRC1, PRKAA1, PRKAA2, PRKCI, PRL, PSAT1, PSMC3, PSMC5, PSMD10, PTGER2, PTGER4, PTHLH, PTP4A1, PTP4A3, PTPMT1,
PTPN2, PTPN6, PTPRCAP, RABL6, RAD23A, RAE1, RAG2, RARA, RASSF6, RASSF7, RB1, RBL1, RBL2, RCHY1, RECK, REV3L, RFFL, RGS6, RNASEH2A, RNASEH2B, RND3, RNF31, RNF34, RNH1, ROR2,
RPL23, RPL24, RPL5, RPL7A, RPS14, RPS25, RPS27, RPS27L, RPS6KB1, RPS7, RUNX1, SATB1, SBNO2, SDC2, SEMA4A, SH3GLB2, SIT1, SIX2, SLAMF1, SLC6A1, SMARCB1, SMOC2, SNCA, SNCAIP, SNX6,
SOX11, SOX4, SPI1, SPRR2A, SPRR2B, SPRR2D, SPRR2E, SPRR2F, SPRR2G, STAT1, STAT5A, STAT6, STING1, STIP1, STK11, SUMO2, SUMO3, SVIL, TAF9, TAGLN, TAL1, TASP1, TBX2, TBX21, TBX22,
TBXA2R, TCF3, TCF4, TEAD2, TERF1, TFCP2, TFF1, TFRC, TGM2, THEM4, THG1L, TICAM2, TLR2, TLR3, TLR9, TLX1, TMEM8B, TNF, TNFSF13B, TOM1L1, TOX, TOX2, TP53, TP53BP1, TP73,
TPH1, TREM1, TRIM24, TRIM39, TRIM67, TRPV1, TTC5, TXK, TXN, UBA1, UBE3A, UBE4B, URI1, USP15, USP18, USP2, USP27X, USP41P, VEGFC, VNN1, VRK2, WEE1, WNT1, XIAP, XPO1,
YAP1, YEATS4, YY1, YY1AP1, ZBTB16, ZBTB17, ZMAT3, ZMPSTE24, ZYG11A, ZYG11B

Gene list: PMC9730246-Table 7.xlsx-CON Val down-Upstream Regulator
Study: PMC9730246
